Set: PMC6265312 F1
Species: Homo sapiens
Database: Enrichr library PFOCR Pathways 2023
Study: PMC6265312
Set type: genes read from a pathway figure of a published paper
Resource: https://pfocr.wikipathways.org/

Genes (10):
XIAP, MTOR, GSDMD, TREM2, PCX, SYK, GSK3B, ADAM10, PC, APOE
